Transcription factor: Hif1a (hypoxia inducible factor 1, alpha subunit)
Organism: Mus musculus
Source: UniBind robust binding sites (part 1 of 3)
Method: ChIP-seq peaks with a well-placed motif match, within 1000 bases of a transcription start site; from most of the collection's experiments

Genes with a site, most supported first (8764):
Atp6v1h, Kansl3, ENSMUSG00000093956, Cited2, Hddc2, Gtf3c6, ENSMUSG00000065870, Snord3a, P4ha1, Pofut2, Gm10941, Bsg, Gm25794, Cdk4, P4ha2, Alkbh5, Mrpl45, ENSMUSG00000064702, ENSMUSG00000065251, Narf, Foxk2, ENSMUSG00000096349, Dhrs7, ENSMUSG00000113440, ENSMUSG00000104750,
Exoc2, ENSMUSG00000056257, 9330111N05Rik, Gm4211, Srek1, Ero1a, Prmt5, Sap18, Mir3077, Bnip3l, Tdrd3, Prickle1, Nagpa, Fam162a, Mix23, Eaf2, Golgb1, Gm49599, Nfkbiz, Gbe1, Arid1b, Amdhd2, Mlst8, Wdr90, Rgl2,
Malat1, Gm37376, Sgms1, Pgam1, Enkur, Thnsl1, Gm25541, Gm13421, Bbs5, Pdk1, Cstpp1, Dph6, Gm13972, Phf20, Pkig, ENSMUSG00000082766, Mynn, Spry1, Gm42922, Mgarp, Rps3a1, Gm37933, Ube2q1, 4632404H12Rik, Gabpb2,
Gm16740, Wwp1, Pnrc1, Zfp292, Ccdc107, Rmrp, Trmo, Faah, Slc2a1, Rlf, Zmym6, Zbtb40, Dnajc16, Rbpj, Ppat, Paics, Myo1h, Vps33a, Ubc, Gm10382, Mindy4, Kdm3a, Rbsn, Gapdh, Bax,
Gtf2h1, Hps5, Lamtor1, Tomt, Bnip3, Lamp1, Tti2, Snord13, Pcm1, Ufsp2, Cfap96, Lrp2bp, Ankrd37, Ints10, Zdhhc1, Ilf3, Pkm, Usp3, Anxa2, Plod2, B430319G15Rik, Lztfl1, Pgk1, Mrpl15, Tcea1,
Rrs1, Vcpip1, Gm39590, Snhg6, Arfgef1, Tram1, Lactb2, Terf1, Ube2w, Gm38342, Tmem70, Mcm3, Lmbrd1, Phf3, Rab23, Bag2, Zfp451, Imp4, Vma22, Fam168b, Hs6st1, Uggt1, Arid5a, Sema4c, Actr1b,
Zap70, Tmem131, Unc50, Coa5, Tsga10, Gm26805, Mrpl30, Mitd1, Eif5b, Txndc9, Chst10, Rnf149, 1700066B17Rik, Map4k4, AI597479, Tgfbrap1, Tex30, Slc39a10, Nabp1, Gm31812, Stat1, Gls, Ormdl1, Pms1, Gm28778,
Osgepl1, Sf3b1, Hspd1, Hspe1, Mars2, Maip1, Tyw5, Bzw1, Ppil3, Nif3l1, Orc2, Gm15834, Gm20257, Cflar, Fzd7, Bmpr2, Fam117b, Nbeal1, Cd28, Ctla4, Klf7, Creb1, Mettl21a, Gm28982, Plekhm3,
ENSMUSG00000094655, Arpc2, Aamp, Pnkd, Cnot9, Usp37, Zfp142, Bcs1l, Ttll4, Cnppd1, Retreg2, Abcb6, Ankzf1, Atg9a, Gmppa, Obsl1, Mrpl44, Cul3, Cab39, Armc9, Nucleolin, ENSMUSG00000073627, Dis3l2, Eif4e2, Inpp5d,
Atg16l1, Hjurp, Lrrfip1, Per2, Hdac4, Dusp28, Rnpepl1, 5033417F24Rik, Hdlbp, Septin2, Sept2, Stk25, Gm28536, Bok, Thap4, Atg4b, Dtymk, Ing5, Zcchc2, Gm7160, Phlpp1, Gm20753, ENSMUSG00000103348, Kdsr, Dsel,
Tsn, Clasp1, Rnu4atac, ENSMUSG00000107722, Gm27184, Tmem185b, Dbi, 3110009E18Rik, Insig2, Gm37174, Ddx18, Actr3, Slc35f5, Ccnt2, 2900009J06Rik, Zranb3, R3hdm1, Ubxn4, Dars1, Cxcr4, Rassf5, Slc41a1, Rab29, Nucks1, Elk4,
Rbbp5, 6030442K20Rik, Ppp1r15b, Gm26616, Zbed6, Zc3h11a, Adipor1, Kdm5b, Ppp1r12b, Ube2t, Csrp1, Camsap2, Zbtb41, Aspm, Cdc73, Uchl5, Ro60, Gm29170, Rgs2, Rgs1, Tpr, Odr4, 1700025G04Rik, Smg7, Dhx9,
Rgs16, Ier5, Cep350, ENSMUSG00000102833, Tor1aip2, Abl2, Tor3a, Cenpl, Dars2, Suco, Vamp4, Prrc2c, Slc19a2, Nme7, Blzf1, Tiprl, Rcsd1, Gm37469, Pou2f1, Gm26665, Tmco1, Atf6, ENSMUSG00000099119, Cfap126, Ppox,
Usf1, Ncstn, Copa, Pigm, Tagln2, ENSMUSG00000104351, Dusp23, Cep170, Adss2, Desi2, Cox20, ENSMUSG00000086350, Hnrnpu, Drc8, Tfb2m, Cnst, Sccpdh, Ahctf1, ENSMUSG00000073486, Parp1, Acbd3, Sde2, Pycr2, Nvl, Cnih4,
Wdr26, Lbr, Degs1, ENSMUSG00000102234, Dusp10, 1700056E22Rik, Rab3gap2, Eprs1, ENSMUSG00000097261, Angel2, Tatdn3, Nsl1, D730003I15Rik, Pacc1, Ppp2r5a, Ints7, Dtl, Slc30a1, 1700034H15Rik, Utp25, A130010J15Rik, Mthfd1l, Rmnd1, Dcph1, Fbxo5,
Lrp11, Pcmt1, Lats1, Ppil4, Ginm1, Zc3h12d, Tab2, Epm2a, B230208H11Rik, Stx11, Adat2, Pex3, Hivep2, ENSMUSG00000019865, Vta1, Tnfaip3, Ifngr1, Slc35d3, Bclaf1, ENSMUSG00000069713, Hbs1l, Rps12, Gm23130, Ncoa7, Rwdd1,
Gm48045, Tspyl1, Tube1, Fam229b, Fyn, Rev3l, Traf3ip2os1, Slc60a2b, ENSMUSG00000097890, Amd1, Cd164, Foxo3, Snx3, ENSMUSG00000111377, Prep, Gopc, Gm47580, Nus1, Serinc1, Gcc2, Ranbp2, Ccdc138, Micu1, Dnajb12, Ddit4,
Anapc16, Ascc1, Sgpl1, Eif4ebp2, Ppa1, Hk1, Hk1os, Supv3l1, 4930507D05Rik, Ccar1, Ctnna3, Reep3, Jmjd1c, Nrbf2, Ado, Rhobtb1, A930033H14Rik, Cisd1, Ipmk, Gnaz, Ddt, Gstt1, Mif, Mcm3ap, Ybey,
Lss, Slc19a1, Adarb1, Slx9, Pttg1ip, Sumo3, Gm49325, Ube2g2, Cfap410, Pfkl, Gatd3a, Trappc10, Rrp1, Cstb, Hacl2, Tpgs1, Rnf126, Ptbp1, E130317F20Rik, Gpx4, Stk11, Atp5f1d, Midn, Cirbp, Ndufs7,
Dazap1, Rps15, Mex3d, Mbd3, Tcf3, ENSMUSG00000104429, Mob3a, Izumo4, Dot1l, Sf3a2, Plekhj1, Sppl2b, Lsm7, Lmnb2, Gadd45b, Pias4, Apba3, Mrpl54, Pip5k1c, Fzr1, Ncln, S1pr4, Tle6, Sirt6, Ankrd24,
Uqcc6, Tdg, Hcfc2, Nfyb, Chst11, Slc41a2, Nopchap1, Washc4, Polr3b, ENSMUSG00000097309, Fhl4, Tmem263, Prdm4, Rtcb, Fbxo7, ENSMUSG00000097692, Hsp90b1, Ttc41, ENSMUSG00000092686, Gas2l3, Tmpo, Cdk17, Lta4h, Nr2c1, Mrpl42,
Ube2n, Btg1, Poc1b, Dusp6, Ccdc59, Mettl25, Ppp1r12a, Zdhhc17, Nap1l1, Phlda1, Gm28592, Krr1, Tbc1d15, Rab21, ENSMUSG00000112301, Cnot2, Rab3ip, ENSMUSG00000112627, Frs2, Yeats4, Gm48772, Cpm, Mdm2, Nup107, ENSMUSG00000112458,
Saxo6, ENSMUSG00000112402, Cand1, Helb, ENSMUSG00000111926, Tbk1, Xpot, D930020B18Rik, Ppm1h, Mir8104, Gm36208, Mirlet7i, ENSMUSG00000112237, Mon2, Atp23, Tsfm, Mettl1, Eef1akmt3, B4galnt1, Ddit3, ENSMUSG00000092384, LOC139637967, Mars1, Stat6, Nab2,
ENSMUSG00000040195, ENSMUSG00000087163, Ptges3, Gls2, Pan2, Smarcc2, Mir8105, Esyt1, Gm29585, Zc3h10, Pa2g4, Rps26, Dnajc14, Drg1, Patz1, Morc2a, Tug1, Pes1, Nf2, Nefh, Gas2l1, Ewsr1, Rhbdd3, Kremen1, Xbp1,
Dbnl, Ykt6, Nudcd3, A730071L15Rik, Ppia, ENSMUSG00000086839, Purb, Myo1g, Snora9, Snhg15, Tbrg4, Hus1, Zpbp, Ikzf1, Fignl1, Sec61g, Plek, Ppp3r1, Pno1, Dnaaf10, C1d, Rab1a, Cep68, Slc1a4, Sertad2,
Vps54, Wdpcp, Mdh1, B3gnt2, ENSMUSG00000085665, Usp34, Rel, ENSMUSG00000086725, Prorsd1, ENSMUSG00000085165, Rps27a, Clhc1, Rtn4, Asb3, Erlec1, Chac2, Stc2, Snrnp25, Nprl3, Stk10, Fbxw11, Npm1, Pank3, Mat2b, Ublcp1,
Rnf145, Itk, Med7, Rack1, Gm25296, Gm16170, Ifi47, ENSMUSG00000082116, Zfp62, Cnot6, Rnf130, Maml1, Canx, Clk4, Msantd5l, Phykpl, Hnrnpab, N4bp3, D930048N14Rik, Sec24a, Sar1b, Jade2, Xtbd1, Skp1, Vdac1,
Uqcrq, Rad50, Mir7671, Irf1, Fnip1, Rapgef6, Hint1, Ccdc69, G3bp1, Mfap3, Fam114a2, Galnt10, Larp1, Cnot8, Zfp672, ENSMUSG00000087347, Rnf187, Trim17, H2ac25, H2bc26, ENSMUSG00000106175, Iba57, Guk1, Arf1, Snap47,
Jmjd4, Flcn, ENSMUSG00000087249, Nt5m, Pemt, Rai1, 4930412M03Rik, Srebf1, Gid4, Atpaf2, Drg2, Llgl1, Top3a, Smcr8, Shmt1, Natd1, Gm45605, Mapk7, Ulk2, Akap10, Specc1, Zswim7, Ttc19, Pigl, Cenpv,
Ubb, ENSMUSG00000087120, Snord49b, Snord49a, 2410006H16Rik, Ndel1, Rpl26, Tmem107, Vamp2, Per1, Mpdu1, Mir1934, Eif4a1, Polr2a, Nlgn2, Gps2, Eif5a, Ctdnep1, Elp5, ENSMUSG00000105100, Acadvl, Dlg4, Bacc1, Med11, Gm12319,
Camta2, Zfp3, C1qbp, Smtnl2, Mybbp1a, Zzef1, Cyb5d2, Haspin, Ctns, Shpk, Srr, Smg6, Hic1, Rpa1, Smyd4, Wdr81, Inpp5k, Myo1c, Crk, Ywhae, Tlcd3a, Dbil5, Gemin4, Glod4, Mrm3,
Cpd, Nsrp1, Mir423, Ssh2, Git1, Trp53i13, Taok1, Phf12, Dhrs13, Dhrs13os, Eral1, Nek8, Tlcd1, Aldoc, Ift20, Tnfaip1, Tmem97, Wsb1, ENSMUSG00000084969, Suz12, Crlf3, Tefm, Psmd11, Myo1d, Cct6b,
Zfp830, ENSMUSG00000064856, Ap2b1, Ddx52, Aatf, Mrm1, Dhrs11, 4930502E09Rik, Myo19, Pigw, Ppm1d, ENSMUSG00000069785, Rnft1, Tubd1, Rps6kb1, Vmp1, Ptrh2, Cltc, Dhx40, Smg8, Ska2, Prr11, Trim37, Gm11491, ENSMUSG00000095969,
ENSMUSG00000096205, ENSMUSG00000099291, ENSMUSG00000104856, ENSMUSG00000098641, ENSMUSG00000104896, ENSMUSG00000098925, ENSMUSG00000105115, Srsf1, Gm11508, Msi2, C030037D09Rik, Akap1, Trim25, Hlf, Nme2, Tob1, Luc7l3, Rsad1, Lrrc59, Xylt2, Gm11542, Slc35b1, Gm29477, Spop, Phb1,
Phospho1, Ube2z, Tbkbp1, Kpnb1, Epop, ENSMUSG00000085586, ENSMUSG00000093004, Cisd3, Cwc25, Snora21, Rpl23, Lasp1, Ikzf3, Psmd3, ENSMUSG00000085955, Gm12359, Casc3, Wipf2, Rara, Top2a, Smarce1, Eif1, Klhl10, Nt5c3b, Stat3,
Mlx, Psme3, Rundc1, Gm27029, Ptges3l, Rpl27, Nbr1, Brca1, ENSMUSG00000065820, ENSMUSG00000065944, Dhx8, Mpp2, Lsm12, G6pc3, Hrob, Atxn7l3, Ubtf, Slc25a39, Eftud2, Dnaaf19, Dcakd, Fmnl1, Arhgap27, Gosr2, C130046K22Rik,
Kansl1, Tlk2, ENSMUSG00000099681, Taco1, ENSMUSG00000085255, Map3k3, Ddx42, Ccdc47, Smarcd2, Tcam1, Snord104, Gm22711, ENSMUSG00000105884, Polg2, Smurf2, Bptf, Pitpnc1, Prkca, Gna13, Gm11696, Arsg, Slc16a6, Abca5, Map2k6, Nt5c,
Sumo2, Gga3, Mrps7, Grb2, Tsen54, Galk1, Unk, Trim65, Srp68, Exoc7, Rnf157, Prpsap1, Ube2o, Jmjd6, Mettl23, Srsf2, Snhg20, ENSMUSG00000088529, Mir6516, Septin9, Tnrc6c, Tmc8, Birc5, Socs3, Pgs1,
Cyth1, Usp36, Cbx8, Cbx4, Eif4a3, Sgsh, Slc26a11, Endov, A930037H05Rik, Rptor, Chmp6, ENSMUSG00000085636, Nploc4, Oxld1, Ccdc137, Mrpl12, P4hb, Arhgdia, ENSMUSG00000102881, Alyref, Anapc11, Pcyt2, Mafg, Aspscr1, Cenpx,
Lrrc45, Dus1l, Fasn, Ccdc57, Ogfod3, Hexd, Wdr45b, Tbcd, Rab10os, Asxl2, 1110002L01Rik, Dtnb, Adcy3, Itsn2, Gm3625, Wdcp, Ubxn2a, Pum2, Smc6, Gen1, Lpin1, Pdia6, Nol10, ENSMUSG00000114024, Odc1,
Gm22748, Gm48398, Adam17, Gm49586, Mboat2, 2900060N12Rik, Id2, Sh3yl1, Acp1, Cbll1, Gm29541, Dus4l, Cog5, Ccdc71l, Nampt, Atxn7l1, Snx13, Ahr, Gm48236, Tspan13, Ifrd1, Gm7008, Mir1938, G2e3, Strn3,
Ap4s1, Hectd1, Egln3, Gm47552, Eapp, ENSMUSG00000095590, Cfl2, ENSMUSG00000113209, Baz1a, Gm20403, Mettl28, Srp54a, Ppp2r3c, Prorp, Ralgapa1, ENSMUSG00000046747, ENSMUSG00000092949, Sec23a, Gm22973, Pnn, Mia2, Fbxo33, Fkbp3, Mis18bp1, Rps29,
ENSMUSG00000099021, ENSMUSG00000105788, ENSMUSG00000106279, 9330151L19Rik, Gm49383, Dnaaf2, Klhdc1, Klhdc2, Arf6, ENSMUSG00000052673, Vcpkmt, Atl1, Map4k5, Sav1, Nin, Pygl, F730035M05Rik, Tmx1, Frmd6, ENSMUSG00000113900, Psma3, Arid4a, Ppm1a, Hif1a, ENSMUSG00000087700,
Snapc1, Wdr89, Mthfd1, Gm47525, Zbtb25, Zbtb1, Max, Gphn, Gm48226, Atp6v1d, Eif2s1, Rad51b, Actn1, Gm47766, Erh, Slc39a9, Susd6, Gm47941, Srsf5, ENSMUSG00000112880, Med6, Rbm25, Numb, Riox1, Gm26571,
Mideas, Entpd5, Bbof1, Isca2, Npc2, Fcf1, Arel1, Nek9, Ttll5, Erg28, Cipc, Slirp, ENSMUSG00000079036, Galc, Gm47439, Ptpn21, Zc3h14, Gm26839, 1700064M15Rik, Gm10433, Gm48296, Calm1, Gpr68, Ccdc88c, D130020L05Rik,
Ppp4r3a, Cpsf2, Ndufb1, Golga5, Itpk1, Lyset, Moap1, Glrx5, ENSMUSG00000088789, ENSMUSG00000113722, Atg2b, Gskip, Bcl11b, Ccdc85c, Yy1, Gm34220, Wars1, Wdr25, ENSMUSG00000113361, Dync1h1, Gm35558, Hsp90aa1, Rcor1, Eif5, Trmt61a,
Coa8, Bag5, Zfyve21, Xrcc3, ENSMUSG00000103898, Cdca4, Gpr132, ENSMUSG00000097476, Btbd6, Brf1, 9230104M06Rik, Pacs2, Tex22, Crip1, Esyt2, Gm48079, Ncapg2, D430020J02Rik, Ptprn2, Cdca7l, Sp8, Gdi2, Tasor2, Asb13, Net1,
Klf6, Pfkp, Larp4b, Dip2c, Zmynd11, Lyst, B3galnt2, Psma2, Mrpl32, Cdk13, Rala, ENSMUSG00000113528, Yae1d1, Gm48778, Stard3nl, Gm42683, Trim27, Pgbd1, ENSMUSG00000085788, Zkscan8, H2ac13, H2bc13, ENSMUSG00000105014, H3c10, H2ac14-ps,
ENSMUSG00000105238, H2bc14, H1f5, Gm11292, H4c9, H4c8, Gm11335, H3c8, H3c7, H4c6, H3c6, H4c4, H1f4, H4c3, H3c3, ENSMUSG00000106595, H2ac4, ENSMUSG00000106203, H4c2, ENSMUSG00000075029, H4c1, H3c1, Ripor2, Gmnn, BC005537,
Mrs2, E2f3, Dusp22, Nqo2, Bphl, Psmg4, Prpf4b, ENSMUSG00000113170, Eci2, Ppp1r3g, Rreb1, Ssr1, Txndc5, Smim13, Tmem170b, ENSMUSG00000100071, Sirt5, Nol7, Ranbp9, Gm33195, Jarid2, Mylip, ENSMUSG00000097375, Gm37238, Fam120a,
Ninj1, Bicd2, Cenpp, Nol8, Iars1, Fbxw17, Cks2, Secisbp2, Gadd45g, Nfil3, Thoc3, Rnf44, Uimc1, Rab24, Mxd3, Lman2, Grk6, Ddx41, ENSMUSG00000114633, Tmed9, Caml, Pcbd2, Macroh2a1, Hnrnpa0, Ubqln1,
Hnrnpk, Rmi1, ENSMUSG00000021557, ENSMUSG00000114526, Isca1, ENSMUSG00000089875, Fancc, Ptch1, ENSMUSG00000102282, Habp4, Prxl2c, Fastkd3, Mtrr, Tent4a, Srd5a1, Nsun2, Clptm1l, Sdha, Ccdc127, ENSMUSG00000112964, Gm47469, Cast, Rfesd, Slf1, 2210408I21Rik,
Arrdc3, Lysmd3, Polr3g, Mblac2, Ccnh, Ssbp2, Tent2, Homer1, Jmy, Polk, Cert1, Hmgcr, Hexb, Enc1, Fcho2, Tnpo1, ENSMUSG00000114282, Bdp1, Rad17, ENSMUSG00000052293, ENSMUSG00000078941, Cdk7, Cenph, Slc30a5, Erbin,
Trappc13, Trim23, Shld3, Adamts6, Cwc27, Srek1ip1, ENSMUSG00000042590, Dimt1, Gpbp1, Map3k1, ENSMUSG00000085204, Ankrd55, Il6st, Mtrex, Dhx29, Ccno, Snx18, Pelo, Parp8, Gm17509, Mrps30, ENSMUSG00000097411, 4833420G17Rik, Hmgcs1, Zbtb35,
Fhit, Atxn7, Psmd6, Slc4a7, Ngly1, Oxsm, Top2b, Thrb, Nr1d2, Rtraf, Gng2, Saysd1, Nudt13, Dnajc9, Mrps16, Ppp3cb, 1810062O18Rik, Sec24c, Pofut4, Chchd1, ENSMUSG00000097577, Ap3m1, Adk, Kat6b, Polr3a,
Gm26660, Slmap, Dennd6a, Arf4, ENSMUSG00000090861, Tasor, Dcp1a, Tkt, Rft1, Sfmbt1, Glt8d1, Spcs1, Pbrm1, Gnl3, Nisch, Bap1, Phf7, Ankrd28, Ncoa4, Timm23, Parg, Glud1, Shld2, Bmpr1a, Wapl,
ENSMUSG00000115007, Gm49180, Txndc16, Gpr137c, Styx, Gnpnat1, Ddhd1, Mir5131, Cnih1, Gm48933, Gmfb, Wdhd1, Socs4, Gm49150, Fbxo34, Ktn1, Tmem260, Naa30, Parp2, Rpph1, Pip4p1, Ndrg2, Hnrnpc, Tox4, Rab2b,
Traj30, Dad1, Abhd4, Lrp10, ENSMUSG00000115767, Haus4, Ppp1r3e, Dcaf11, ENSMUSG00000053588, Tm9sf1, Gm49747, Gmpr2, Nedd8, Rabggta, Dhrs1, Nop9, Cbln3, Khnyn, Sdr39u1, Mphosph8, Btf3-ps18, Zmym2, Xpo4, Lats2, Gm49361,
Zdhhc20, Rcbtb1, Nup58, Sacs, Kpna3, Dleu2, ENSMUSG00000098626, ENSMUSG00000097997, Gm37820, Rnaseh2b, Ints6, Wdfy2, Mir8098, Fdft1, Pinx1, Zfp395, Gm48449, Pbk, Ccdc25, Kctd9, Cdca2, R3hcc1, Chmp7, Rhobtb2, Ppp3cc,
Fndc3a, Lpar6, Rb1, Itm2b, Lrch1, Zc3h13, Cog3, Tpt1, Gm4285, Gtf2f2, Gpalpp1, Nufip1, Akap11, Rgcc, Naa16, Kbtbd7, Kbtbd6, Elf1, Sugt1, Mzt1, Cln5, Mycbp2, Slain1, ENSMUSG00000093192, Mir17hg,
Gpr180, Mbnl2, Ipo5, Ubac2, ENSMUSG00000102112, Gpr183, Tm9sf2, ENSMUSG00000085615, Clybl, Zic2, 2610035F20Rik, Ggact, 4930594M22Rik, Oxct1, ENSMUSG00000087221, Rpl37, Ttc33, ENSMUSG00000087532, Dab2, Fyb1, Rictor, Cplane1, Brix1, Rad1, Tars1,
Sub1, Zfp622, Dap, Marchf6, Mtdh, Vps13b, Rnf19a, Ankrd46, Pabpc1, Ywhaz, Gm34529, Zfp706, Gm26766, Rrm2b, ENSMUSG00000115249, Ubr5, Gm49312, Klf10, Azin1, Gm49077, Atp6v1c1, Eif3e, Eny2, Nudcd1, Trps1,
Mir1907, Rad21, Mtbp, Mrpl13, Atad2, Fam91a1, Tmem65, Ndufb9, Tatdn1, Mtss1, Sqle, Gm36677, Trib1, ENSMUSG00000097493, Myc, Cyrib, Tmem71, Phf20l1, Ndrg1, ENSMUSG00000091412, ENSMUSG00000116289, St3gal1, Zfat, ENSMUSG00000093387, Trappc9,
Chrac1, Ago2, ENSMUSG00000101132, Gm37042, Top1mt, Gfus, Scrib, Puf60, Plec, Dgat1, Adck5, Cpsf1, Vps28, C030006K11Rik, Rpl8, Rbfox2, Foxred2, Kctd17, Il2rb, Gga1, ENSMUSG00000084864, Pdxp, Triobp, Ankrd54, Maff,
Ddx17, Josd1, Apobec3, Cbx7, ENSMUSG00000116125, Rpl3, ENSMUSG00000105167, Mief1, Atf4, Rps19bp1, Grap2, Adsl, Rangap1, Polr3h, Xrcc6, Desi1, Snu13, Ccdc134, Poldip3, Rnu12, Cyb5r3, Gm49463, ENSMUSG00000075511, Samm50, Nup50,
Siral2, Trmu, Gm49548, Zbed4, Creld2, Alg12, Pim3, Tubgcp6, Hdac10, Dennd6b, Ncaph2, Chkb, ENSMUSG00000079242, Gm44502, Zcrb1, Pphln1, Twf1, Ano6, ENSMUSG00000097643, Arid2, Scaf11, Slc38a1, Hdac7, Tmem106c, Pfkm,
Asb8, Kansl2, Ccnt1, ENSMUSG00000091050, Ddx23, Gm49437, ENSMUSG00000116506, Rhebl1, Lmbr1l, Tuba1b, ENSMUSG00000116223, 4930578M01Rik, Tuba1c, Prpf40b, Tmbim6, Smarcd1, Larp4, ENSMUSG00000100084, Dazap2, ENSMUSG00000097093, 1110013H19Rik, Galnt6, Eif4b, Spryd3, Aaas,
Gm36246, Pcbp2, ENSMUSG00000052414, Atf7, Atp5mc2, Mir688, Cbx5, Hnrnpa1, Zfp263, Naa60, Gm20695, ENSMUSG00000005983, Ift38, ENSMUSG00000103481, Trap1, Dnaja3, Ubald1, Glyr1, Ubn1, Alg1, Eef2kmt, Mettl22, Carhsp1, Usp7, Hapstr1,
Nubp1, Txndc11, ENSMUSG00000076258, Zc3h7a, Gspt1, Mir1945, Rrn3, Ntan1, ENSMUSG00000099314, Marf1, Mir484, Nde1, Ube2v2, Prkdc, Mcm4, Spidr, Pkp2, Yars2, Top3b, Sdf2l1, Tmem191, Thap7, Gm49785, Slc25a1, Ranbp1,
Trmt2a, Dgcr8, Comt, Txnrd2, Hira, Mrpl40, Yeats2, Eif2b5, Ap2m1, Abcf3, Gm15760, Psmd2, Eif4g1, Polr2h, Magef1, Vps8, Senp2, Etv5, Eif4a2, Snord2, Rfc4, ENSMUSG00000116733, Lpp, A230028O05Rik, Ccdc50,
Opa1, Hes1, Atp13a3, Xxylt1, Pigz, Gm49731, Ncbp2, Ncbp2as2, Senp5, Pigx, Cep19, Wdr53, Fbxo45, Rnf168, Tfrc, Fyttd1, Rubcn, Lrch3, Iqcg, Rpl35a, Lmln, Zfp148, 1700007L15Rik, Parp9, Dtx3l,
ENSMUSG00000086324, Kpna1, Rabl3, Gtf2e1, Lrrc58, Gsk3b, Poglut1, Tmem39a, Ccdc191, Qtrt2, Naa50, Atp6v1a, Spice1, Rmp64, Gtpbp8, Atg3, Slc35a5, Btla, Abhd10, Plcxd2, Cd47, ENSMUSG00000022639, Zbtb11, ENSMUSG00000102101, Pcnp,
Trmt10c, Tfg, Tmem45a, Gm15839, Tomm70a, Cmss1, Cpox, Riox2, Arl13b, Zfp654, Cggbp1, Mir155hg, Mrpl39, Gabpa, Atp5pf, Usp16, Cct8, B130034C11Rik, Tiam1, Sod1, Cfap298, ENSMUSG00000116607, Paxbp1, 4931406G06Rik, Son,
Gart, Donson, Gm10785, Atp5po, ENSMUSG00000087190, Mrps6, Slc5a3, Gm49711, Runx1, Morc3, ENSMUSG00000116927, Pigp, Ttc3, Vps26c, Dyrk1a, Ets2, Psmg1, Brwd1, ENSMUSG00000117289, Get1, Zbtb21, Scaf8, Gm21926, Snx9, Synj2,
Serac1, Gtf2h5, Tulp4, Ezr, Mpc1, Qki, Mrpl18, Tcp1, Wtap, Sod2, Chd1, Riok2, Gm53028, Lnpep, Ppp2r1a, Gm49761, 9330136K24Rik, Zfp945, Zfp40, 6330415G19Rik, Hcfc1r1, Thoc6, Kremen2, Srrm2, Kctd5,
Ccnf, Abca3, Abca17, Rnps1, D330041H03Rik, Eci1, Pgp, Traf7, Snord60, Rab26os, Noxo1, Gfer, Rps2, Snora64, Snora78, ENSMUSG00000090101, Msrb1, Hagh, Fahd1, Mrps34, Eme2, Mapk8ip3, Ift140, Cramp1, Uqcc4,
Tsr3, Gnptg, Ube2i, Lmf1, Stub1, Capn15, 1700022N22Rik, Nme4, Luc7l, Dusp1, Crebrf, Bnip1, Kifc5b, Cuta, Itpr3, Uqcc2, Lemd2, Hmga1, Gm49774, Nudt3, Rps10, ENSMUSG00000087387, Gm49804, Ilrun, Bltp3a,
Taf11, Anks1, ENSMUSG00000002250, Rpl10a, Gm49889, Fkbp5, ENSMUSG00000066170, ENSMUSG00000097714, Mapk14, Brpf3, Gm49864, Kctd20, ENSMUSG00000117080, Stk38, Srsf3, Gm16196, ENSMUSG00000117050, Zfand3, Gm50019, Btbd9, Gm50240, Slc37a1, ENSMUSG00000118295, Wdr4, Gm50103,
Ndufv3, Pknox1, ENSMUSG00000093323, Gm50455, Hsf2bp, Rrp1b, Pdxk-ps, Akap8, Wiz, ENSMUSG00000084600, Adamts10, Hnrnpm, Angptl4, Ndufa7, Rps28, B3galt4, Rps18, Vps52, H2-K1, Ring1, Mir219a-1, Gm26940, Mir219c, Slc39a7, Rxrb,
Gm20427, Brd2, Psmb8, Rnf5, Atf6b, C2, 1110038B12Rik, Gm25744, Lsm2, ENSMUSG00000073415, Vars1, Msh5, Abhd16a, Bag6, Prrc2a, Gm17705, Ltb, Mir6973a, Ddx39b, Gm22589, H2-D1, H2-Q4, ENSMUSG00000079505, H2-Q10, Ddr1,
Ier3, Mdc1, Dhx16, Mrps18b, Ppp1r10, Mir1894, Gnl1, Prr3, Rpp21, H2-M3, Supt3, Spats1, Mrpl14, Tmem63b, 1600014C23Rik, F630040K05Rik, Vegfa, Gtpbp2, Polh, Xpo5, Polr1c, Yipf3, Abcc10, Srf, Rrp36,
Mea1, Klhdc3, Cnpy3, Ubr2, Trerf1, Taf8, Ccnd3, Tomm6, Tomm6os, Nfya, Oard1, Tbc1d5, Satb1, ENSMUSG00000103753, Rab5a, Sgo1, Sh3gl1, Sema6b, Mydgf, Uhrf1, Kdm4b, Safb2, Safb, Rpl36, Lonp1,
Ranbp3, Ndufa11, Vmac, Mllt1, Gtf2f1, ENSMUSG00000109739, Khsrp, Tnfsf9, Gm11110, Tnfsf14, Vapa, Ralbp1, ENSMUSG00000117335, Ankrd12, Washc1, ENSMUSG00000073374, Tgif1, Gm9320, Myl12a, Gm49909, Smchd1, Spdyaos, Wdr43, ENSMUSG00000117637, Lbh,
Ehd3, Memo1, Birc6, Cdc42ep3, Gm17315, Srsf7, Ttc39d, Arhgef33, Gm10190, Sos1, ENSMUSG00000117375, ENSMUSG00000117393, Zfp36l2, Thada, Lrpprc, Ppm1b, 1110020A21Rik, Prkce, Rhoq, Socs5, Calm2, Msh6, Fbxo11, Foxn2, Mettl4,
2700099C18Rik, Gm1976, Crem, Gm6225, Map3k8, 4833419F23Rik, Gm50096, Zfp438, Arhgap12, Epc1, Wac, ENSMUSG00000117505, Ccny, Thoc1, Esco1, Snrpd1, Rmc1, Npc1, Ttc39c, Gm50063, Ss18, Taf4b, Trappc8, Rnf125, Rnf138,
Zfp397, Zfp24, Rprd1a, Slc25a46, ENSMUSG00000092124, Polr2d, Gm26533, Iws1, Wdr36, Camk4, ENSMUSG00000097710, Stard4, Epb41l4aos, Gm23639, Srp19, Fam13b, Etf1, Hspa9, Sil1, Gm50149, Snhg4, Matr3, Paip2, Gm50163, Pura,
Ankhd1, Sra1, Slc35a4, Apbb3, Hars1, Hars2, Hdac3, Rell2, Rnf14, Gm23205, Ndfip1, Nr3c1, Yipf5, Prelid2, Tcerg1, Fem1c, Tmed7, Eif1a, Dtwd2, Gm16283, Tnfaip8, ENSMUSG00000086600, Csnk1g3, Phax, Aldh7a1,
C330018D20Rik, Smim3, Dctn4, Rbm22, Hmgxb3, Ppargc1b, Csnk1a1, Grpel2, 1500015A07Rik, Fbxo38, Spink10, Txnl1, Fech, Malt1, Mppe1, Tubb6, Afg3l2, Psmg2, Cep76, Ptpn2, Seh1l, Gm26910, Rnmt, Mims1, Tcf4,
Poli, Mbd2, Smad4, Me2, Dym, Smad7, Smad2, Ier3ip1, ENSMUSG00000117732, Ark2n, ENSMUSG00000056682, Haus1, Atp5f1a, Naa12, Txnl4a, Ctdp1, Gm50209, Nfatc1, Tshz1, Ptgr3, Cndp2, Timm21, Fbxo15, Tmx3, Tesmin,
Ppp6r3, Kmt5b, Chka, ENSMUSG00000024869, Gm16312, Nudt8, 4833408A19Rik, Ndufv1, Gstp1, Gstp3, Tmem134, Aip, ENSMUSG00000097233, Clcf1, ENSMUSG00000117873, Pcx, Rce1, Rbm14, Gm21992, Ccs, Ccdc87, Gm54420, Slc29a2, B4gat1, Gm50388,
Pacs1, Sart1, ENSMUSG00000117959, Cfl1, Ovol1, ENSMUSG00000117861, Map3k11, Pcnx3, Kcnk7, Ehbp1l1, Gm16538, ENSMUSG00000043488, Neat1, ENSMUSG00000098986, Pola2, Mrpl49, Fau, Znhit2, Vps51, Cdca5, Zfpl1, Sac3d1, Snx15, Arl2, Atg2a,
Ehd1, Gm14963, Sf1, ENSMUSG00000079467, Ccdc88b, Prdx5, Trmt112, Ppp1r14b, Vegfb, Stip1, Macrod1, Naa40, Mark2, Atl3, ENSMUSG00000118280, Slc3a2, Gm25855, Gm25894, ENSMUSG00000108414, Wdr74, Nxf1, Tmem179b, Hnrnpul2, Ttc9c, Bscl2,
Uqcc3, Ints5, Ganab, Tut1, Fads2, Ddb1, Tkfc, Patl1, Zfp91, Lpxn, Gm44505, Tle4, Psat1, Cep78, C130060C02Rik, Carnmt1, Zfand5, 1110059E24Rik, Abhd17b, Tjp2, Zng1, Smarca2, Vldlr, Cd274, Ric1,
A930007I19Rik, Brd10, Gm50373, Uhrf2, Sgms1os1, Minpp1, Gm54639, Pten, Stambpl1, Fas, Pcgf5, Ppp1r3c, Tnks2, Fgfbp3, Btaf1, Marchf5, Cpeb3, Fra10ac1, Zfp518a, Mir8092, Tm9sf3, Frat1, Avpi1, R3hcc1l, Cutc,
Cox15, Scd2, Slf2, Mrpl43, Twnk, Kazald1, Npm3, Gm15491, Armh3, 4930505N22Rik, Hps6, Ldb1, Nolc1, Nfkb2, 4833438C02Rik, Fbxl15, Wbp1l, Borcs7, Pdcd11, Atp5mk, Sh3pxd2a, Sfr1, Xpnpep1, Add3, Mxi1,
Smndc1, ENSMUSG00000117768, Dusp5, Gm50394, Smc3, Gm50402, Pdcd4, Shoc2, Bbip1, Gpam, ENSMUSG00000118099, Zdhhc6, Vti1a, Dclre1a, Nhlrc2, Ccdc186, Ablim1, Pdzd8, Eif3a, Grk5, Dclre1c, Cdnf, Msantd7, Hspa14, Fam107b,
Sephs1, Nudt5, Cdc123, Usp6nl, ENSMUSG00000118578, Atp5f1c, Kin, Prkcq, Pfkfb3, Gm37975, Vim, Hacd1, Stam, Stamos, Arl5b, Nsun6, Mir7655, Mllt10, ENSMUSG00000081619, Dnajc1, Commd3, Otud1, Gad2, Apbb1ip, Pdss1,
ENSMUSG00000069136, Acbd5, Ehmt1, Zmynd19, Dph7, Nelfb, Tubb4b, Man1b1, Sapcd2, Rabl6, Bmyc, Qsox2, Snapc4, Gm13563, Pmpca, Entr1, Inpp5e, Sec16a, 0610009E02Rik, Agpat2, Snora17, Snhg7os, Med22, Rpl7a, Gm23969,
Surf2, Surf1, Surf4, Stkld1, Rexo4, Cacfd1, Brd3, Ddx31, Gtf3c4, Setx, Med27, Set, Endog, Lrrc8a, ENSMUSG00000100747, Nup188, Dolk, Crat, Ptpa, Ntmt1, Tor1b, Gpr107, D330023K18Rik, Exosc2, Nup214,
ENSMUSG00000050592, Pomt1, ENSMUSG00000086216, Uck1, Ciz1, Dpm2, Gapvd1, Hspa5, Rabepk, Psmd5, Rab14, Morn5, Ndufa8, Rabgap1, Zbtb26, Zbtb6, Lhx2, Nr6a1, Rpl35, Arpc5l, Golga1, Qtman, Arl6ip6, Prpf40a, Nr4a2,
Cytip, Wdsub1, Marchf7, Ssb, Mettl5, ENSMUSG00000085735, Gorasp2, Gm26558, Hat1, Metap1d, Cdca7, Sp3os, Atp5mc3, Hnrnpa3, Gm24574, Nfe2l2, Rbm45, Cwc22, Itprid2, Zc3h15, Itgav, ENSMUSG00000081801, Fam171b, Ssrp1, P2rx3,
Fnbp4, Mtch2, Kbtbd4, Ndufs3, Ptpmt1, ENSMUSG00000091037, Slc39a13, Madd, Arfgap2, Ckap5, Harbi1, Atg13, Dgkz, Phf21a, Cry2, Ext2, Hsd17b12, Gm10801, Gm10800, Traf6, Prr5l, Commd9, Abtb2, Nat10, Caprin1,
Hipk3, Cstf3, Qser1, Lpcat4, Nop10, Slc12a6, ENSMUSG00000096764, Zfp770, Spred1, Rasgrp1, Gpr176, Srp14, Inafm2, Oip5os1, Nusap1, Oip5, Mga, Zfp106, Haus2, Lrrc57, Mapda, Lcmt2, Tubgcp4, Zscan29, Pdia3,
Catsper2, Serf2, Hypk, Serinc4, Ctdspl2, Mageb3, Eif3j1, ENSMUSG00000104603, Trim69, Gatm, Spata5l1, Dut, Shc4, Eid1, Dtwd1, Fam227b, Trpm7, Ncaph, Snrnp200, 1810024B03Rik, Ciao1, Tmem127, Stard7, ENSMUSG00000103957, Dusp2,
Mtln, Bub1, Anapc1, Tmem87b, Zc3h8, Polr1b, Nop56, Vps16, Pced1a, Mrps26, 4930473A02Rik, Atrn, ENSMUSG00000085566, Spef1, Cdc25b, Ap5s1, Pank2, Pcna, ENSMUSG00000087377, Mkks, Slx4ip, Gm56450, Tasp1, Ndufaf5, Esf1,
Kif16b, Gm5535, Snx5, Mgme1, Kat14, Pet117, Dtd1, Naa20, Xrn2, Nxt1, Gzf1, Cst7, Entpd6, Nsfl1c, Fkbp1a, ENSMUSG00000087433, Tmem74b, Psmf1, Srxn1, Rbck1, Trib3, Sox12, 6820408C15Rik, Zcchc3, H13,
Bcl2l1, Tpx2, Plagl2, Pofut1, Asxl1, 2500004C02Rik, Cdk5rap1, Actl10, E2f1, Raly, Eif2s2, Dynlrb1, Pigu, Mir695, Acss2, Gss, ENSMUSG00000085010, Trpc4ap, Edem2, Mmp24os1, Eif6, Gm16098, Rbm39, Cnbd2, Scand1,
Tgif2, 5730471H19Rik, Rab5if, 5430405H02Rik, Ndrg3, Samhd1, Rbl1, Rpn2, Mroh8, Manbal, Blcap, Ctnnbl1, Snhg17, Sack1d, Top1, Srsf6, Ift52, Mybl2, Fitm2, ENSMUSG00000053353, Tomm34, Sdc4, Dnttip1, Wfdc3, Snx21,
Ctsa, Neurl2, Zfp335, Zfp335os, Trp53rka, Ddx27, Znfx1, Zfas1, Gm25878, ENSMUSG00000098430, Slc9a8, Rnf114, Snai1, Ube2v1, ENSMUSG00000085914, Gm20431, Peds1, Adnp, Mocs3, Dpm1, ENSMUSG00000093752, Aurka, Cstf1, Rtf2, LOC118568483,
Rbm38, Pmepa1, Pmepa1os, Ankrd60, Vapb, Stx16, Gnas, Lsm14b, Psma7, Ss18l1, Osbpl2, Adrm1, Rps21, Mir3091, Slco4a1, Dido1, Rtel1, Zgpat, Arfrp1, Dnajc5, Uckl1, Pex2, Mrps28, Tpd52, Pag1,
Fabp5, E2f5, Rbis, Ythdf3, Pde7a, ENSMUSG00000048106, Hltf, Tbl1xr1, Gm43672, Tnik, Rpl22l1, ENSMUSG00000103827, Sec62, ENSMUSG00000097786, Phc3, Skil, Zmat3, Pik3ca, Zfp639, Actl6a, Ttc14, Atp11b, Il21, Gm43822, Cetn4,
Bbs12, Gm43439, Afg2a, Nudt6, Mfsd8, Abhd18, Gm2011, 6430590A07Rik, Pgrmc2, Jade1, D3Ertd751e, Sclt1, Noct, 4930577N17Rik, Elf2, Naa15, Rab33b, Gm38160, 5031434O11Rik, Gm38200, Maml3, Cog6, Ufm1, Rfxap, Pfn2,
Serp1, Eif2a, Selenot, Siah2, 4930593A02Rik, Slc33a1, Gmps, Ssr3, ENSMUSG00000048916, Tiparp, 4931440P22Rik, Mir8120, Lekr1, Mfsd1, 1110032F04Rik, Gm17641, Trim59, Ppm1l, Nmd3, Map9, Tmem131l, ENSMUSG00000074513, Lrba, Arhgef11, ENSMUSG00000093230,
Prcc, Hdgf, Mettl25b, Isg20l2, Iqgap3, Mef2d, 1700113A16Rik, Cct3, Tsacc, Smg5, Khdc4, Gm43714, Msto1, Ash1l, Dap3, Hcn3, Clk2, Scamp3, Krtcap2, Trim46, Efna1, Adam15, Zbtb7b, Cks1b, Shc1,
Pygo2, Il6ra, Gm42809, Hax1, Gm19710, Crtc2, Dennd4b, Gatad2b, ENSMUSG00000105350, Ilf2, Snapin, Chtop, S100a10, Tnfaip8l2, Cers2, ENSMUSG00000093424, Prpf3, Gm26594, Ciart, Anp32e, Bola1, H2ac21, H2ac20, Gm15444, ENSMUSG00000106431,
H2ac18, Gm20634, ENSMUSG00000105610, H4c14, Gm42743, Gm20628, H2bc18, ENSMUSG00000095701, ENSMUSG00000097299, ENSMUSG00000097539, Pex11b, Gm42957, Nudt17, Chd1l, Gm43075, Prkab2, Pde4dip, Notch2, Atp1a1, Csde1, Nras, Dennd2c, Trim33, Ptpn22, Rsbn1,
Slc16a1, St7l, Capza1, Ddx20, Dram2, Cept1, Lrif1, Kcna3, Strip1, ENSMUSG00000078604, Ahcyl1, Atxn7l2, Sars1, Clcc1, Extl2, Slc30a7, Slc72a1, Slc35a3, Agl, Abcd3, Arln, 4933405D12Rik, Usp53, Mettl14, Snora24
